INHBA (Homo sapiens): relations recorded in curated interaction databases

INHBA interacts with ACVR1 (BioGRID/HPRD) [PMID 8242742, 11266516]; ACVR1B (DIP/BioGRID/HPRD) [PMID 7890768, 8397373, 9202237, 9605406, 22267736]; ACVR2A (DIP/BioGRID/HPRD) [PMID 8242742, 8389764, 9202237, 9605406, 10746731, 11266516 and 1 more]; ACVR2B (BIND/IntAct/BioGRID/HPRD) [PMID 8242742, 9202237, 12660162, 20860622, 22267736]; ACVRL1 (BioGRID) [PMID 8242742]; ALDH4A1 (BioGRID) [PMID 31536960]; BMPR2 (BioGRID) [PMID 24018044]; CFTR (IntAct) [PMID 35156780]; CHRDL2 (BioGRID/HPRD) [PMID 15094188]; DIP2A (IntAct) [PMID 20860622]; ENG (HPRD) [PMID 9872992]; FABP3 (BioGRID) [PMID 31536960]; FST (BIND/BioGRID/HPRD) [PMID 7887917, 16198295, 22267736]; FSTL1 (IntAct) [PMID 20860622]; FSTL3 (HPRD) [PMID 11459787]; GINM1 (BioGRID) [PMID 33961781]; HMGCL (BioGRID) [PMID 31536960]; IDH2 (BioGRID) [PMID 31536960]; IGFBP7 (HPRD) [PMID 10859029]; IGSF1 (BioGRID) [PMID 11266516]; INHA (HPRD) [PMID 11134153]; INHBB (HPRD) [PMID 11134153]; INHBC (HPRD) [PMID 11134153]; INSIG1 (BioGRID) [PMID 32322062]; INSIG2 (BioGRID) [PMID 32322062].
INHBA interacts with LYPLAL1 (BioGRID) [PMID 31536960]; MSRB2 (BioGRID) [PMID 31536960]; RAC3 (BioGRID) [PMID 31871319]; RAD23A (BioGRID) [PMID 19292762]; TGFBR3 (HPRD) [PMID 10746731].